# absent platelets

Organism: Mus musculus
Source: Mouse Genome Informatics, Mammalian Phenotype annotations of single-gene genotypes

lack of non-nucleated cells found in the blood and involved in blood coagulation

Genes whose perturbation gives this phenotype (2):
- Meis1 (Meis homeobox 1): Meis1<tm1Mtor>/Meis1<tm1Mtor> PMID:15882575
- Nfe2 (nuclear factor, erythroid derived 2): Nfe2<tm1Sho>/Nfe2<tm1Sho> PMID:7774011

Identifier: MP:0003714
Synonyms: absence of platelets; absent thrombocytes
Parent terms: is a thrombocytopenia
